Organism: Danio rerio
Source: Alliance of Genome Resources disease annotations
Evidence codes: IEA electronic annotation

Associated genes (17):
- abca1a (ATP binding cassette subfamily A member 1a): marker via orthology, IEA based on Abca1 (Rno)
- abcc4 (ATP binding cassette subfamily C member 4 (PEL blood group)): marker via orthology, IEA based on Abcc4 (Rno)
- crhb (corticotropin releasing hormone b): marker via orthology, IEA based on Crh (Rno)
- cyp8b1.1 (cytochrome P450 family 8 subfamily B member 1, tandem duplicate 1): marker via orthology, IEA based on Cyp8b1 (Rno)
- cyp8b1.2 (cytochrome P450 family 8 subfamily B member 1, tandem duplicate 2): marker via orthology, IEA based on Cyp8b1 (Rno)
- gjb1a (gap junction protein beta 1a): marker via orthology, IEA based on Gjb1 (Rno)
- gjb8 (gap junction protein beta 8): marker via orthology, IEA based on Gjb2 (Rno)
- hamp (hepcidin antimicrobial peptide): marker via orthology, IEA based on Hamp (Rno)
- hmgcs1 (3-hydroxy-3-methylglutaryl-CoA synthase 1 (soluble)): marker via orthology, IEA based on Hmgcs2 (Rno)
- hnf1a (HNF1 homeobox a): marker via orthology, IEA based on Hnf1a (Rno)
- lgals2a (galectin 2a): marker via orthology, IEA based on Lgals1 (Rno)
- nfe2l2a (nfe2 like bZIP transcription factor 2a): marker via orthology, IEA based on Nfe2l2 (Rno)
- nr1h4 (nuclear receptor subfamily 1, group H, member 4): implicated via orthology, IEA based on NR1H4 (Hsa), Nr1h4 (Rno) | marker via orthology, IEA based on Nr1h4 (Rno)
- pdgfrb (platelet-derived growth factor receptor, beta polypeptide): implicated via orthology, IEA based on Pdgfrb (Rno)
- ptn (pleiotrophin): marker via orthology, IEA based on Ptn (Rno)
- setd7 (SET domain containing 7, histone lysine methyltransferase): implicated via orthology, IEA based on Setd7 (Rno)
- slc22a2 (solute carrier family 22 member 2): marker via orthology, IEA based on Slc22a1 (Rno), Slc22a2 (Rno)

Disease: extrahepatic cholestasis
A cholestasis resulting from causes located in bile ducts outside the liver.
Identifier: DOID:13619
Synonyms: extrahepatic bile duct obstruction; extrahepatic biliary stasis; extrahepatic obstructive biliary disease
Parent terms: is a cholestasis
